# cell migration involved in vasculogenesis

Organism: Bos taurus
Source: Gene Ontology annotations
Aspect: biological process
Evidence codes: IEA electronic annotation

The orderly movement of a cell from one site to another that will contribute to the differentiation of an endothelial cell that will form de novo blood vessels and tubes.

Genes annotated directly (1):
- PDGFRB (platelet derived growth factor receptor beta): involved in, IEA

Identifier: GO:0035441
Parent terms: is a cell migration; part of vasculogenesis
